# adult olfactory receptor neuron Ir84a

Organism: Drosophila melanogaster
Source: FlyBase phenotype annotations (phenotypic class, or the anatomical structure affected)

Adult olfactory receptor neuron that expresses the Ionotropic receptor (Ir) 84a and the co-receptor Ir8a (Benton et al., 2025). Its dendrite transduces signals from the antennal coeloconic sensillum ac4 (Benton et al., 2009). It responds to phenylacetic acid and phenylacetaldehyde (Benton et al., 2025). Its axon innervates antennal lobe glomerulus VL2a bilaterally, following the antennal lobe commissure (Grosjean et al., 2011; Silbering et al., 2011). It develops from an Nab precursor (Benton et al., 2025). There are around 30 of these cells on each side in females and 24 in males (Grabe et al., 2016).

Genes whose perturbation gives this phenotype (1):
- fru (fruitless): fru<F> PMID:33326795

Identifier: FBbt:00110007
Synonyms: ionotropic receptor neuron Ir84a; Ir84a ac4; ORN (VL2a); ORN ac4A; ORN ac4Y; ORN Ir84a
Parent terms: is a antennal olfactory receptor neuron of coeloconic sensillum; is a bilateral antennal lobe receptor neuron
